Organism: Homo sapiens
Source: ChEA3 tissue library, prostate
Content: genes co-expressed with the factor in samples of this tissue

Co-expressed genes (300):
FOXA1, HOXB13, RNF208, PODXL2, MLLT1, CD276, MAZ, HSD11B2, CPT1A, SOX12, ENTPD2, CBX2, USP22, CRACD, MAPK8IP1, RTN4RL1, F8A3, ABCA3, NALF2, ADGRL1, INPP5J, PLPPR2, POLR3H, SYNE4, CTXN1,
CAMKK1, RAB3A, EEFSEC, PATZ1, SAMD11, ECH1, RBM15B, B4GALNT4, EDA, ABCA2, ZBTB42, GPER1, PRR36, PPDPF, TPPP, PAK4, SEPTIN3, CYB561, RBBP8NL, TLE3, PRAME, ZNF467, DUSP8, PIK3R2, GLYR1,
CYSRT1, EFNA3, PRDX2, WIZ, CBX8, SOWAHD, DYNLL2, ATP6AP1, AC000095.9, CERS1, CBX6, ZNF595, PABPC5, RNF224, GDI1, CSAG1, NHERF1, REPIN1, AP1M2, CASKIN1, HNRNPUL2-BSCL2, HID1, NIPSNAP1, BRD3, PACSIN1,
ZNF703, PTK2B, FRG1GP, LRP3, NUDT16, SLC6A8, DPP7, ARVCF, MARCKSL1, ADAMTS1, CKB, MPND, CCNI, ABCD1, SHISA8, FAM234A, TBCD, BCOR, ZBTB7B, DHRS13, SNRPN, TSPY8, RP11-566K19.11, CSAG3, EPHX1,
DIRAS1, SLC46A1, MORC2, CAMSAP3, AJM1, C8orf82, TPRN, CSPG5, ZNF213, PRKD1, GRINA, PITPNA, ST3GAL1, ZIC2, TBX1, CCDC78, MAST3, SLC25A10, ELMO3, SMPD1, GNAS, DVL3, IQCE, HSD17B1P1, SMAD6,
YWHAE, TSPY4, BP-2171C21.6, RHBDD3, CCER2, TADA3, SRMS, CASTOR1, ALDOC, KIF1A, PEBP1, ZBTB45, MAGED1, SCAMP4, DAG1, NSMF, TBKBP1, RUSF1, MED29, MMP15, SOCS7, IGHV1OR15-6, ERLIN2, STBD1, BAMBI,
NDN, DLX3, P3H4, P4HB, TTLL12, C20orf96, OSBP, KIF3B, FBXL16, SELENBP1, SH3GLB2, IGFBP2, AMH, RP11-71B7.1, DCAF11, LDHD, GSE1, SEZ6L2, ABCB6, GSC, LINGO3, IGLVIVOR22-1, SEC61A1, SIGIRR, FOXRED2,
MAGEA2, GAMT, EIF2AK1, MYRIP, COPG1, SRCIN1, TAB1, SELENOM, GCAT, GRK1, HNRNPL, ADAM15, MAGEA6, LRFN1, SPATA20, NKIRAS2, PRRC2A, PAGR1, EPB41L4B, SF3A1, EEF1A2, RPL23, CHERP, TBC1D16, LRRN1,
MAGEA3, CDK20, EXOC3L1, RP5-874C20.6, GDF1, HAGHL, TNPO2, VASN, CDK19, ASH2L, CBLN2, CBS, RPL29, HDAC10, CRTC1, RTN3, KDM6A, FRAT2, EPN3, TMEM59L, TADA2B, TBX3, EFS, TUT1, MCCC1,
ZNF497, PIP4K2B, PTMS, PFKM, TSPYL1, H1-10, NME3, C2CD2L, RAB6B, TBC1D9B, CYFIP2, ERBB3, GMIP, NECAB3, H3-3A, SAPCD2, CLDN7, ZNF764, ALDH3B2, TMEM25, DLG3, TTLL1, SRSF8, FAM47E-STBD1, RTL6,
ZNF821, SLC44A2, HCN2, DGKQ, APLP1, IGHVIII-38-1, KCTD15, CDK5R1, METTL26, PCGF2, SEPTIN5, ALOX15, RPS2, CTAGE15, CEBPA, DYRK1B, RAB26, CALM3, USP19, TMEM134, TAOK2, RXRA, EIF4G1, RNASEH1P2, RNF40,
MAPK8IP2, ST13, THRA, TRIM24, ANKRD24, RTL8A, LYNX1, UBFD1, PABPC1, TSPYL4, NDUFB4, ARF1, FOLH1, CNNM4, WDR88, PPP2R2A, MOSPD3, FSCN2, ATP6V0E2, FRAT1, CASC3, KRTCAP3, MEX3A, USP54, SHROOM3

Transcription factor: GATA2 (GATA binding protein 2)
